R6AR(WBbt:0004016)
Caenorhabditis elegans, WormEnrichr library Anatomic Associations WormBase 2018

Set type: genes associated with an anatomical structure

Genes (29):
mab-21, osm-5, mab-20, lov-1, osm-12, che-13, unc-17, arl-13, arl-6, bbs-5, bbs-2, che-2, ins-2, mab-3, sop-3, ldb-1, unc-47, pkd-2, dmd-3, ceh-13, ida-1, bbs-1, cho-1, unc-130, bbs-8,
eat-20, mec-6, gly-2, mab-23
